Organism: Mus musculus
Source: MSigDB 2026.2.Mm, Mammalian Phenotype Ontology

Members (132):
- 4930579F01Rik (RIKEN cDNA 4930579F01 gene)
- Abl2 (ABL proto-oncogene 2, non-receptor tyrosine kinase)
- Adora2a (adenosine A2a receptor)
- Apba2 (amyloid beta precursor protein binding family A member 2)
- Arhgap32 (Rho GTPase activating protein 32)
- Arhgef11 (Rho guanine nucleotide exchange factor 11)
- Arx (aristaless related homeobox)
- Avpr1b (arginine vasopressin receptor 1B)
- Bbs1 (Bardet-Biedl syndrome 1)
- Bbs2 (Bardet-Biedl syndrome 2)
- Bbs4 (Bardet-Biedl syndrome 4)
- Bdnf (brain derived neurotrophic factor)
- Bpifc (BPI fold containing family C)
- Brms1l (breast cancer metastasis-suppressor 1-like)
- Cacna1b (calcium channel, voltage-dependent, N type, alpha 1B subunit)
- Cacna2d3 (calcium channel, voltage-dependent, alpha2/delta subunit 3)
- Cacng8 (calcium channel, voltage-dependent, gamma subunit 8)
- Camk2a (calcium/calmodulin-dependent protein kinase II alpha)
- Cdh2 (cadherin 2)
- Chst1 (carbohydrate sulfotransferase 1)
- Chst3 (carbohydrate sulfotransferase 3)
- Ciz1 (CDKN1A interacting zinc finger protein 1)
- Clic5 (chloride intracellular channel 5)
- Clu (clusterin)
- Cnr1 (cannabinoid receptor 1)
- Comt (catechol-O-methyltransferase)
- Crebbp (CREB binding protein)
- Crtc1 (CREB regulated transcription coactivator 1)
- Cyp19a1 (cytochrome P450, family 19, subfamily a, polypeptide 1)
- Dcaf12 (DDB1 and CUL4 associated factor 12)
- Dlgap2 (DLG associated protein 2)
- Drd2 (dopamine receptor D2)
- Dst (dystonin)
- Dyrk1a (dual-specificity tyrosine phosphorylation regulated kinase 1a)
- Egr1 (early growth response 1)
- En2 (engrailed 2)
- Esr1 (estrogen receptor 1 (alpha))
- Esr2 (estrogen receptor 2 (beta))
- Fev (FEV transcription factor, ETS family member)
- Fmr1 (fragile X messenger ribonucleoprotein 1)
- Fnbp1 (formin binding protein 1)
- Foxo1 (forkhead box O1)
- Frmd6 (FERM domain containing 6)
- Gabrb3 (GABRB3, gamma-aminobutyric acid type A receptor subunit beta 3)
- Gad2 (glutamic acid decarboxylase 2)
- Gcnt4 (glucosaminyl (N-acetyl) transferase 4, core 2 (beta-1,6-N-acetylglucosaminyltransferase))
- Gdi1 (GDP dissociation inhibitor 1)
- Gipr (gastric inhibitory polypeptide receptor)
- Gng8 (guanine nucleotide binding protein (G protein), gamma 8)
- Gprasp2 (G protein-coupled receptor associated sorting protein 2)
- Gria1 (glutamate receptor, ionotropic, AMPA1 (alpha 1))
- Grin1 (glutamate receptor, ionotropic, NMDA1 (zeta 1))
- Grn (granulin)
- Gtf2ird1 (general transcription factor II I repeat domain-containing 1)
- Hdac4 (histone deacetylase 4)
- Hnmt (histamine N-methyltransferase)
- Htr1b (5-hydroxytryptamine (serotonin) receptor 1B)
- Htt (huntingtin)
- Hydin (HYDIN, axonemal central pair apparatus protein)
- Igf2bp1 (insulin-like growth factor 2 mRNA binding protein 1)
- Il6 (interleukin 6)
- Ino80 (INO80 complex subunit)
- Insig1 (insulin induced gene 1)
- Ints3 (integrator complex subunit 3)
- Kdm5c (lysine demethylase 5C)
- Kirrel3 (kirre like nephrin family adhesion molecule 3)
- Lama2 (laminin, alpha 2)
- Lcorl (ligand dependent nuclear receptor corepressor-like)
- Lgals3 (lectin, galactose binding, soluble 3)
- Lrrc7 (leucine rich repeat containing 7)
- Lsamp (limbic system-associated membrane protein)
- Mag (myelin-associated glycoprotein)
- Maoa (monoamine oxidase A)
- Map6 (microtubule-associated protein 6)
- Mc5r (melanocortin 5 receptor)
- Mkks (McKusick-Kaufman syndrome)
- Mvk (mevalonate kinase)
- Myt1l (myelin transcription factor 1-like)
- Ndufs4 (NADH:ubiquinone oxidoreductase core subunit S4)
- Nlgn1 (neuroligin 1)
- Nlgn4l (neuroligin 4-like)
- Nos1 (nitric oxide synthase 1, neuronal)
- Npy1r (neuropeptide Y receptor Y1)
- Npy4r (neuropeptide Y receptor Y4)
- Nr2e1 (nuclear receptor subfamily 2, group E, member 1)
- Nt5e (5' nucleotidase, ecto)
- Ophn1 (oligophrenin 1)
- Oxt (oxytocin)
- Oxtr (oxytocin receptor)
- Plau (plasminogen activator, urokinase)
- Pomc (pro-opiomelanocortin-alpha)
- Ppt1 (palmitoyl-protein thioesterase 1)
- Ptchd1 (patched domain containing 1)
- Pten (phosphatase and tensin homolog)
- Ptger1 (prostaglandin E receptor 1 (subtype EP1))
- Ptgs2 (prostaglandin-endoperoxide synthase 2)
- Rap1gap2 (RAP1 GTPase activating protein 2)
- Recql4 (RecQ protein-like 4)
- Rgs2 (regulator of G-protein signaling 2)
- Rgs4 (regulator of G-protein signaling 4)
- Rorb (RAR-related orphan receptor beta)
- Rtl3 (retrotransposon Gag like 3)
- Rtl4 (retrotransposon Gag like 4)
- Secisbp2l (SECIS binding protein 2-like)
- Sesn1 (sestrin 1)
- Shank3 (SH3 and multiple ankyrin repeat domains 3)
- Slc36a2 (solute carrier family 36 (proton/amino acid symporter), member 2)
- Slitrk4 (SLIT and NTRK-like family, member 4)
- Sox14 (SRY (sex determining region Y)-box 14)
- Syn1 (synapsin I)
- Syn2 (synapsin II)
- Syn3 (synapsin III)
- Tacr1 (tachykinin receptor 1)
- Thsd4 (thrombospondin, type I, domain containing 4)
- Tmc4 (transmembrane channel-like gene family 4)
- Tmie (transmembrane inner ear)
- Tomt (transmembrane O-methyltransferase)
- Tpgs1 (tubulin polyglutamylase complex subunit 1)
- Tph2 (tryptophan hydroxylase 2)
- Trappc9 (trafficking protein particle complex 9)
- Trp73 (transformation related protein 73)
- Trpc2 (transient receptor potential cation channel, subfamily C, member 2)
- Tsn (translin)
- Tspyl1 (testis-specific protein, Y-encoded-like 1)
- Tspyl4 (TSPY-like 4)
- Vapb (vesicle-associated membrane protein, associated protein B and C)
- Vmn2r53 (vomeronasal 2, receptor 53)
- Vmn2r65 (vomeronasal 2, receptor 65)
- Zeb1 (zinc finger E-box binding homeobox 1)
- Zic2 (zinc finger protein of the cerebellum 2)
- Zmym2 (zinc finger, MYM-type 2)
- Zswim6 (zinc finger SWIM-type containing 6)

Set: MP_ABNORMAL_AGGRESSION_RELATED_BEHAVIOR
domineering, assaultive or forceful physical action
Exact source: MP:0002061
